Organism: Xenopus tropicalis
Source: Gene Ontology annotations
Aspect: molecular function
Evidence codes: IEA electronic annotation

Genes annotated directly (2):
- acsm3 (acyl-CoA synthetase medium chain family member 3): enables, IEA
- acss1 (acyl-CoA synthetase short chain family member 1): enables, IEA

Further genes annotated to more specific terms (21):
acsbg2, acsl4, slc27a2, suclg2, acsl6, acsl1, slc27a6, acsl5, LOC100494473, acss2, slc27a4, acss3, acsl3, acsf2, acss2.2, acsf3, slc27a3, aacs, sucla2, suclg1, acsbg1

GO term: CoA-ligase activity
Catalysis of the reaction: substrate + ATP + CoASH = AMP + diphosphate + substrate-CoA.
Identifier: GO:0016405
Parent terms: is a acid-thiol ligase activity
Child terms with annotated genes: acetyl-CoA synthetase activity (4); succinate-CoA ligase activity (3); acetoacetate-CoA ligase activity (1); malonyl-CoA synthetase activity (1); fatty acid-CoA ligase activity (19)
